microRNA set: GO0006353 dna dependent transcription termination
Species: Mus musculus
Database: miEAA, miRWalk GO mature

microRNAs (1):
mmu-miR-362-5p
